Transcription factor: ZNF713 (zinc finger protein 713)
Species: Homo sapiens
Database: ChEA3 tissue library, other lower GI
Content: genes co-expressed with the factor in samples of this tissue

Co-expressed genes (300):
ZNF26, ZNF844, ZNF8, KIF6, ZNF791, NPFFR1, SMARCC1, ZNF396, ZNF793, USP8, DDX46, ARID4B, ZNF250, EXPH5, ZNF302, YIPF4, ZNF101, SGO2, SLC35E3, TRIM72, METTL21A, PRP4K, SAG, GPATCH2, LRRC57,
HINFP, DNAL1, TMEM192, ZBTB8A, ZBTB8B, PGBD4, IFT54, TAF1D, C15orf40, CFAP251, FBXL20, CACNA1A, DRC8, PCDHB1, PHACTR4, GABPB2, RNF115, TSPAN10, MPV17L, MTDH, MECOM, ZBTB43, PAAF1, RNPC3, ZNF234,
ZNF383, AK7, ANKRD12, ANKRD45, ZNF506, RASGRP3, C5AR2, FAM227A, SENP7, NEK5, MAGI1, UPF2, MTA3, HSPA4L, NUBPL, NEMF, BDP1, RNF168, CCDC122, RASEF, EXOSC6, ZNF382, RFC1, TMEM156, TMEM116,
ZNF527, PDE6A, ZNF619, AC073065.3, PRRG3, RP11-229P13.2, LIN52, NBPF9, PNPT1, YTHDC1, GLB1L3, ZNF665, LARP1B, SLTM, SFXN2, ATAD5, LRRC69, AGO3, EID2B, ZFP42, SHOX, CNR2, ARL17B, ODF2L, EFCAB11,
ZNF100, GOSR1, ZNF329, ZC3H13, GALR1, KIAA1958, FBXO48, CHAF1B, GIGYF2, CEP162, SRP19, TMEM161B, C6orf163, C17orf75, TNFRSF9, LYRM7, RHD, ANKRD18A, HCAR1, CRYZL1, ZNF431, ZNF430, ZBTB25, ZMYND8, ZNF273,
CTB-134H23.3, ZNF347, ZNF7, OR7E94P, VPS53, USHBP1, SPICE1, ZNF774, CSPP1, KCNJ5, AHI1, KLK11, MAST4, KIR3DX1, GPAA1P2, PRRC2C, FBXL2, RBM39, ATXN3, ANKRD36B, BOD1L1, GTF2IRD2, FAM221A, MTO1, CD200,
OTUD7B, VASH2, GBP1P1, RSKR, RSBN1L, SHTN1, DYNC2I1, ZNF556, CCDC191, SRGAP3, RSRC2, PPP1R9A, TADA2A, PTPN2, DCDC2, ZNF674, STPG1, ZNF321P, SPRYD4, RP11-2I17.1, KCNJ6, MEFV, CTRC, SLC25A33, MTND4P12,
ZNF70, DUSP28, PLIN5, CACNG8, KCNA7, TBCCD1, SYAP1, MTREX, AFG2A, TMEM78, CCL16, FAM133B, ACBD7, CCDC90B, RIPPLY3, TEC, SGK3, MLANA, ANKRD36, TRAPPC2, CPM, DCDC1, AS3MT, MTRNR2L4, CICP27,
AP4S1, TRMT10B, MOBP, PTGES3L, SNX22, CFAP221, SSTR2, CWF19L2, GCNA, CYP1A2, CADM1, CHST12, NOM1, AC110926.4, VMAC, RP11-111M22.2, ZNF283, GATAD1, SCRG1, FBXW12, C3orf62, ZNF471, RP11-532L16.1, MDM2, ZNF570,
DDX59, PRRG4, NWD1, MCF2L2, MCPH1, CCDC38, DOCK8-AS1, POLR1G, MGC2752, EFCAB12, LYPD5, RP11-346I3.2, RPP14, ZNF557, ZNF559, HELB, CRPPA, PCDHGA6, ZRSR2, ZNF566, ORC6, STAU2, CTD-2026D20.3, SH2D3A, CHD6,
ETFBKMT, PTGR2, TRIM73, NME7, C2CD3, ZNF684, WHAMM, KCNG4, AGBL4, RPS6KA5, LRCH3, HNRNPA1P54, MORN3, FCF1, ARHGAP8, PPP5D1P, LCTL, GARRE1, RSPH3, MT-ND3, AC004019.10, SOX4, TSLIG3C, TAS2R4, MANSC1,
ARB2A, BBOF1, DNAAF1, ZNF611, FUT1, NAA15, ARHGEF35, PLA2G2C, SDCCAG8, ALG11, PLCB4, NUGGC, HS3ST1, GDPGP1, TMEM213, HEPACAM, CFAP97D1, PPIG, PCBD2, CCDC171, PPM1K, TLCD3B, ZNF562, WDR70, GSTO2
